# Degradation of GLI1 by the proteasome

Organism: Rattus norvegicus
Source: Reactome, Enrichment Map gene sets
Note: members projected from human orthologs

Genes (44):
- Adrm1 (ADRM1 26S proteasome ubiquitin receptor)
- Btrc (beta-transducin repeat containing E3 ubiquitin protein ligase)
- Cul1 (cullin 1)
- Gli1 (GLI family zinc finger 1)
- Itch (itchy E3 ubiquitin protein ligase)
- Numb (NUMB, endocytic adaptor protein)
- Psma1 (proteasome 20S subunit alpha 1)
- Psma2 (proteasome 20S subunit alpha 2)
- Psma3 (proteasome 20S subunit alpha 3)
- Psma4 (proteasome 20S subunit alpha 4)
- Psma5 (proteasome 20S subunit alpha 5)
- Psma6 (proteasome 20S subunit alpha 6)
- Psma7 (proteasome 20S subunit alpha 7)
- Psmb1 (proteasome 20S subunit beta 1)
- Psmb2 (proteasome 20S subunit beta 2)
- Psmb3 (proteasome 20S subunit beta 3)
- Psmb4 (proteasome 20S subunit beta 4)
- Psmb5 (proteasome 20S subunit beta 5)
- Psmb6 (proteasome 20S subunit beta 6)
- Psmb6l1 (proteasome 20S subunit beta 6 like 1)
- Psmb7 (proteasome 20S subunit beta 7)
- Psmc1 (proteasome 26S subunit, ATPase 1)
- Psmc2 (proteasome 26S subunit, ATPase 2)
- Psmc3 (proteasome 26S subunit, ATPase 3)
- Psmc4 (proteasome 26S subunit, ATPase 4)
- Psmc5 (proteasome 26S subunit, ATPase 5)
- Psmc6 (proteasome 26S subunit, ATPase 6)
- Psmd1 (proteasome 26S subunit, non-ATPase 1)
- Psmd11 (proteasome 26S subunit, non-ATPase 11)
- Psmd12 (proteasome 26S subunit, non-ATPase 12)
- Psmd13 (proteasome 26S subunit, non-ATPase 13)
- Psmd14 (proteasome 26S subunit, non-ATPase 14)
- Psmd2 (proteasome 26S subunit ubiquitin receptor, non-ATPase 2)
- Psmd3 (proteasome 26S subunit, non-ATPase 3)
- Psmd6 (proteasome 26S subunit, non-ATPase 6)
- Psmd7 (proteasome 26S subunit, non-ATPase 7)
- Psmd8 (proteasome 26S subunit, non-ATPase 8)
- Rbx1 (ring-box 1)
- Rps27a (ribosomal protein S27a)
- Skp1 (S-phase kinase-associated protein 1)
- Sufu (SUFU negative regulator of hedgehog signaling)
- Ubb (ubiquitin B)
- Ubbl1 (ubiquitin B like 1)
- Ubc (ubiquitin C)

Identifier: R-RNO-5610780.1
